# BDP1

Organism: Homo sapiens
Source: Enrichr library Enrichr Submissions TF-Gene Coocurrence
Set type: genes that most often occur with a transcription factor in gene lists submitted by users
Resource: http://amp.pharm.mssm.edu/Enrichr

Genes (299):
AAK1, AFF1, AFF4, AHCTF1, AHNAK, AKAP11, AKAP13, AKAP9, ANKRD11, ANKRD12, ANKRD17, ANKRD26, APC, ARFGEF1, ARHGAP5, ARID1A, ARID4A, ARID4B, ARID5B, ASCC3, ASH1L, ASXL2, ATAD2B, ATF7IP, ATM,
ATP13A3, ATP2B1, ATR, ATRX, AURKB, BAZ1A, BAZ2B, BBX, BCLAF1, BIRC6, BMPR2, BOD1L1, BPTF, BRWD1, BRWD3, BTAF1, CAMSAP2, CASP8AP2, CCAR1, CCDC186, CCDC88A, CCNT2, CD2AP, CDC42BPA, CENPE,
CEP170, CEP290, CEP350, CHD1, CHD2, CHD6, CHD7, CHD9, CLOCK, COLEC11, CPEB4, CREB1, CREBBP, CREBRF, CSPP1, DDX21, DDX3X, DENND4A, DENND4C, DHX9, DICER1, DMTF1, DMXL1, DMXL2, DST,
EDEM3, EEA1, EGR1, EIF3A, EP300, EPRS1, ERBIN, ESF1, FAM13B, FAR1, FNDC3A, FNIP1, FRYL, FUBP1, GCC2, GLS, GOLGA4, GOLGB1, HECTD1, HELZ, HERC1, HIF1A, HIPK3, HNRNPH1, HNRNPU,
HOOK1, HOOK3, HUWE1, HYCC2, IL6ST, INO80D, IPO7, ITSN2, JMJD1C, KAT6A, KIDINS220, KIF5B, KMT2A, KMT2C, KMT2E, KTN1, LARP4, LCOR, LNPEP, LPP, LRIG1, LRP6, LTN1, LUC7L3, LYST,
MACF1, MAN1A2, MAP1B, MAP3K2, MATR3, MBNL1, MDM4, MDN1, MED13, MED13L, MGA, MIB1, MIER3, MINDY2, MKLN1, MYCBP2, MYO5A, MYO9A, MYSM1, N4BP2, NAA15, NBEAL1, NCOA2, NCOA3, NCOR1,
NEMF, NF1, NFAT5, NIN, NIPBL, NKTR, NLRP6, NR3C1, NRIP1, NSD1, NUFIP2, NUP153, OSBPL8, OTUD4, PANK3, PAPOLA, PBRM1, PCF11, PCM1, PCNX1, PDPK1, PDS5A, PDS5B, PHC3, PHF20L1,
PHF3, PHIP, PIK3C2A, PIK3R1, PIKFYVE, PKN2, PNISR, PNN, POLR1G, PPIG, PPIP5K2, PPP1R12A, PRKDC, PRP4K, PRPF38B, PRPF40A, PRRC2C, PSD3, PTEN, PUM2, PXDN, QSER1, RAD50, RALGAPA1, RANBP2,
RAPGEF6, RASA1, RB1CC1, RBBP6, RBM25, RBM26, RBM39, RC3H2, REV3L, RFX7, RICTOR, RIF1, RO60, ROCK1, ROCK2, RSF1, SACS, SBNO1, SCAF11, SENP6, SETD2, SETX, SF3B1, SHPRH, SKIC3,
SKIL, SLC4A7, SLK, SLTM, SMARCA5, SMARCAD1, SMC2, SMC3, SMC4, SMC5, SMCHD1, SMG1, SNX13, SON, SP3, SPAG9, SPEN, SRCAP, SREK1, SRRM2, SRSF11, STAG2, SYNCRIP, SYNE2, TAOK1,
TASOR, TASOR2, TBL1XR1, TET2, THOC2, TMF1, TNPO1, TNRC6A, TNRC6B, TOP1, TOP2B, TPR, TRAF3, TRIM33, TRIO, TRIP11, TRIP12, TRPM7, TTC14, TTC3, U2SURP, UBA6, UBE3A, UBN2, UBR3,
UBR5, UPF2, USP34, USP47, USP9X, UTRN, VPS13A, VPS13B, VPS13C, WAPL, WDFY3, WNK1, XIAP, XPO1, XRN1, YTHDC1, ZBTB20, ZBTB41, ZC3H13, ZFC3H1, ZMYM2, ZNF148, ZNF292, ZNF638
